GDAP1 (Homo sapiens): relations recorded in curated interaction databases

GDAP1 interacts with AAMDC (IntAct) [PMID 32814053]; ABHD16A (IntAct/BioGRID) [PMID 32296183]; APOD (IntAct/BioGRID) [PMID 32296183]; ATXN3 (IntAct) [PMID 32814053]; BAIAP2 (IntAct) [PMID 32814053]; BIRC5 (IntAct) [PMID 32814053]; BOK (IntAct) [PMID 32814053]; CEP55 (IntAct) [PMID 32814053]; CLCN7 (IntAct/BioGRID) [PMID 32296183]; CLPP (IntAct) [PMID 32814053]; CPQ (BioGRID) [PMID 33961781]; CTBP2 (BioGRID) [PMID 30585266]; DAZ3 (IntAct) [PMID 32814053]; DCBLD2 (IntAct/BioGRID) [PMID 32296183]; DDX20 (IntAct) [PMID 32814053]; ESR2 (BioGRID) [PMID 29509190]; EVL (IntAct) [PMID 32814053]; EYA2 (BioGRID) [PMID 27432908]; FAF2 (BioGRID) [PMID 22939629]; FAM114A1 (IntAct/BioGRID) [PMID 32296183]; FAM174A (BioGRID) [PMID 33961781]; FIS1 (BioGRID) [PMID 21890626]; FOXR1 (IntAct) [PMID 32814053]; HBB (BioGRID) [PMID 22939629]; HOXC4 (IntAct) [PMID 32814053].
GDAP1 interacts with HSCB (IntAct/BioGRID) [PMID 28380382]; INS (BioGRID) [PMID 32457219]; IQSEC1 (IntAct) [PMID 32814053]; IQUB (IntAct) [PMID 32814053]; KRTAP8-1 (IntAct) [PMID 32814053]; MAP3K5 (IntAct) [PMID 32814053]; MAPT (IntAct) [PMID 35063084]; MAX (BIND) [PMID 12808131]; MGARP (IntAct) [PMID 32814053]; MINPP1 (IntAct/BioGRID) [PMID 28514442, 33961781]; MRFAP1 (IntAct) [PMID 32814053]; MSH5 (IntAct) [PMID 32814053]; MYC (BIND) [PMID 12808131]; NTRK1 (BioGRID) [PMID 25921289]; NXF1 (BioGRID) [PMID 22658674]; OPTN (IntAct) [PMID 32814053]; OS9 (BioGRID) [PMID 33961781]; PIK3R1 (IntAct) [PMID 32814053]; PNLIPRP1 (IntAct/BioGRID) [PMID 32296183]; PSAP (BioGRID) [PMID 22939629]; RAMP2 (BioGRID) [PMID 33961781]; SCAPER (IntAct) [PMID 32814053]; SHMT2 (BioGRID) [PMID 22658674]; SKIC8 (IntAct) [PMID 32814053]; SMN1 (IntAct) [PMID 32814053].
GDAP1 interacts with SMN2 (IntAct) [PMID 32814053]; SMPD1 (BioGRID) [PMID 33961781]; SNX2 (IntAct) [PMID 32814053]; SPATA12 (IntAct) [PMID 32814053]; STARD4 (IntAct/BioGRID) [PMID 32296183]; SUZ12 (BioGRID) [PMID 24457600]; TAF1 (BIND) [PMID 12808131]; TAGLN2 (IntAct) [PMID 32814053]; TMEM14B (IntAct/BioGRID) [PMID 32296183]; TMEM218 (IntAct/BioGRID) [PMID 32296183]; TNFSF8 (BioGRID) [PMID 33961781]; TRIM25 (BioGRID) [PMID 29117863]; TRIM67 (BioGRID) [PMID 36215168]; TUBB (BioGRID) [PMID 21890626]; VPS37A (IntAct) [PMID 32814053]; ZDHHC17 (IntAct) [PMID 32814053]; ZNF638 (IntAct) [PMID 32814053]; ZNF697 (IntAct) [PMID 32814053].